# embryonic skeletal joint development

Organism: Macaca mulatta
Source: Gene Ontology annotations
Aspect: biological process
Evidence codes: IEA electronic annotation

The process, occurring during the embryonic phase, whose specific outcome is the progression of the skeletal joints over time, from formation to mature structure.

Genes annotated directly (1):
- OSR1 (odd-skipped related transcription factor 1): involved in, IEA

Further genes annotated to more specific terms (6):
- COL2A1 (collagen type II alpha 1 chain)
- CTNNB1 (catenin beta 1)
- HOXA11 (homeobox A11)
- HOXC11 (homeobox C11)
- HOXD11 (homeobox D11)
- NOG (noggin)

Identifier: GO:0072498
Parent terms: is a embryonic skeletal system development
Child terms with annotated genes: embryonic skeletal joint morphogenesis (7)
